Organism: Homo sapiens
Source: GTRD 20.06 (part 2 of 4)
Method: at least one ChIP-seq meta-cluster of the factor in the promoter, -1000 to +100 bp from the transcription start site

Bound genes, continued:
ENSG00000204434, ENSG00000204529, ENSG00000204894, ENSG00000205018, ENSG00000205176, ENSG00000205360, ENSG00000205534, ENSG00000205716, ENSG00000205971, ENSG00000206120, ENSG00000206145, ENSG00000206549, ENSG00000211674, ENSG00000211682, ENSG00000211683, ENSG00000213018, ENSG00000213036, ENSG00000213061, ENSG00000213076, ENSG00000213080, ENSG00000213082, ENSG00000213120, ENSG00000213133, ENSG00000213159, ENSG00000213160,
ENSG00000213197, ENSG00000213201, ENSG00000213205, ENSG00000213232, ENSG00000213247, ENSG00000213362, ENSG00000213368, ENSG00000213386, ENSG00000213409, ENSG00000213438, ENSG00000213453, ENSG00000213539, ENSG00000213601, ENSG00000213697, ENSG00000213730, ENSG00000213763, ENSG00000213770, ENSG00000213790, ENSG00000213866, ENSG00000213885, ENSG00000213904, ENSG00000213946, ENSG00000213959, ENSG00000214018, ENSG00000214111,
ENSG00000214132, ENSG00000214269, ENSG00000214330, ENSG00000214455, ENSG00000214546, ENSG00000214559, ENSG00000214646, ENSG00000214812, ENSG00000214815, ENSG00000214867, ENSG00000214888, ENSG00000214973, ENSG00000215006, ENSG00000215154, ENSG00000215165, ENSG00000215237, ENSG00000215270, ENSG00000215317, ENSG00000215349, ENSG00000215353, ENSG00000215368, ENSG00000215477, ENSG00000215493, ENSG00000215571, ENSG00000215572,
ENSG00000215720, ENSG00000215734, ENSG00000215802, ENSG00000215812, ENSG00000215838, ENSG00000215840, ENSG00000215909, ENSG00000216307, ENSG00000216687, ENSG00000216723, ENSG00000216775, ENSG00000217314, ENSG00000217447, ENSG00000217643, ENSG00000217801, ENSG00000217805, ENSG00000218027, ENSG00000218226, ENSG00000218350, ENSG00000218418, ENSG00000218586, ENSG00000218676, ENSG00000218890, ENSG00000218976, ENSG00000218980,
ENSG00000219294, ENSG00000219507, ENSG00000219565, ENSG00000219681, ENSG00000219682, ENSG00000219891, ENSG00000219926, ENSG00000220267, ENSG00000220483, ENSG00000220583, ENSG00000220666, ENSG00000220734, ENSG00000220884, ENSG00000221961, ENSG00000221990, ENSG00000222439, ENSG00000223377, ENSG00000223403, ENSG00000223436, ENSG00000223475, ENSG00000223478, ENSG00000223559, ENSG00000223635, ENSG00000223650, ENSG00000223653,
ENSG00000223657, ENSG00000223734, ENSG00000223745, ENSG00000223749, ENSG00000223799, ENSG00000223813, ENSG00000223878, ENSG00000223897, ENSG00000223935, ENSG00000224032, ENSG00000224040, ENSG00000224043, ENSG00000224078, ENSG00000224086, ENSG00000224097, ENSG00000224110, ENSG00000224172, ENSG00000224232, ENSG00000224334, ENSG00000224337, ENSG00000224361, ENSG00000224418, ENSG00000224441, ENSG00000224448, ENSG00000224476,
ENSG00000224540, ENSG00000224555, ENSG00000224604, ENSG00000224620, ENSG00000224629, ENSG00000224637, ENSG00000224647, ENSG00000224669, ENSG00000224679, ENSG00000224680, ENSG00000224713, ENSG00000224723, ENSG00000224728, ENSG00000224806, ENSG00000224807, ENSG00000224829, ENSG00000224861, ENSG00000224864, ENSG00000224887, ENSG00000224911, ENSG00000224916, ENSG00000224988, ENSG00000225027, ENSG00000225122, ENSG00000225138,
ENSG00000225216, ENSG00000225259, ENSG00000225293, ENSG00000225371, ENSG00000225392, ENSG00000225422, ENSG00000225511, ENSG00000225530, ENSG00000225574, ENSG00000225603, ENSG00000225774, ENSG00000225870, ENSG00000225871, ENSG00000225938, ENSG00000225978, ENSG00000226028, ENSG00000226036, ENSG00000226040, ENSG00000226043, ENSG00000226200, ENSG00000226314, ENSG00000226330, ENSG00000226400, ENSG00000226419, ENSG00000226425,
ENSG00000226432, ENSG00000226465, ENSG00000226507, ENSG00000226510, ENSG00000226553, ENSG00000226557, ENSG00000226558, ENSG00000226564, ENSG00000226666, ENSG00000226747, ENSG00000226803, ENSG00000226912, ENSG00000226933, ENSG00000226976, ENSG00000226986, ENSG00000226987, ENSG00000227018, ENSG00000227036, ENSG00000227097, ENSG00000227110, ENSG00000227141, ENSG00000227203, ENSG00000227205, ENSG00000227295, ENSG00000227363,
ENSG00000227376, ENSG00000227383, ENSG00000227398, ENSG00000227468, ENSG00000227491, ENSG00000227497, ENSG00000227540, ENSG00000227709, ENSG00000227725, ENSG00000227742, ENSG00000227755, ENSG00000227766, ENSG00000227775, ENSG00000227799, ENSG00000227817, ENSG00000227838, ENSG00000227953, ENSG00000227959, ENSG00000228078, ENSG00000228125, ENSG00000228175, ENSG00000228184, ENSG00000228218, ENSG00000228252, ENSG00000228259,
ENSG00000228274, ENSG00000228283, ENSG00000228293, ENSG00000228305, ENSG00000228322, ENSG00000228323, ENSG00000228340, ENSG00000228404, ENSG00000228477, ENSG00000228485, ENSG00000228525, ENSG00000228572, ENSG00000228685, ENSG00000228709, ENSG00000228755, ENSG00000228816, ENSG00000228897, ENSG00000228953, ENSG00000228966, ENSG00000228974, ENSG00000229060, ENSG00000229068, ENSG00000229107, ENSG00000229167, ENSG00000229186,
ENSG00000229237, ENSG00000229259, ENSG00000229299, ENSG00000229358, ENSG00000229407, ENSG00000229435, ENSG00000229511, ENSG00000229520, ENSG00000229539, ENSG00000229658, ENSG00000229666, ENSG00000229694, ENSG00000229703, ENSG00000229715, ENSG00000229749, ENSG00000229754, ENSG00000229766, ENSG00000229782, ENSG00000229785, ENSG00000229862, ENSG00000229931, ENSG00000229946, ENSG00000229970, ENSG00000230005, ENSG00000230022,
ENSG00000230039, ENSG00000230079, ENSG00000230097, ENSG00000230104, ENSG00000230138, ENSG00000230142, ENSG00000230146, ENSG00000230185, ENSG00000230204, ENSG00000230273, ENSG00000230398, ENSG00000230450, ENSG00000230571, ENSG00000230618, ENSG00000230658, ENSG00000230665, ENSG00000230690, ENSG00000230715, ENSG00000230729, ENSG00000230756, ENSG00000230769, ENSG00000230796, ENSG00000230813, ENSG00000230865, ENSG00000230882,
ENSG00000231069, ENSG00000231147, ENSG00000231167, ENSG00000231170, ENSG00000231184, ENSG00000231188, ENSG00000231228, ENSG00000231240, ENSG00000231243, ENSG00000231294, ENSG00000231395, ENSG00000231441, ENSG00000231466, ENSG00000231467, ENSG00000231516, ENSG00000231525, ENSG00000231566, ENSG00000231584, ENSG00000231588, ENSG00000231655, ENSG00000231668, ENSG00000231741, ENSG00000231744, ENSG00000231793, ENSG00000231856,
ENSG00000231881, ENSG00000231909, ENSG00000231920, ENSG00000232097, ENSG00000232104, ENSG00000232161, ENSG00000232185, ENSG00000232187, ENSG00000232229, ENSG00000232230, ENSG00000232259, ENSG00000232265, ENSG00000232273, ENSG00000232298, ENSG00000232332, ENSG00000232380, ENSG00000232389, ENSG00000232480, ENSG00000232486, ENSG00000232553, ENSG00000232600, ENSG00000232702, ENSG00000232736, ENSG00000232789, ENSG00000232799,
ENSG00000233008, ENSG00000233028, ENSG00000233058, ENSG00000233073, ENSG00000233098, ENSG00000233111, ENSG00000233155, ENSG00000233183, ENSG00000233243, ENSG00000233246, ENSG00000233328, ENSG00000233347, ENSG00000233437, ENSG00000233455, ENSG00000233457, ENSG00000233529, ENSG00000233542, ENSG00000233547, ENSG00000233588, ENSG00000233639, ENSG00000233656, ENSG00000233695, ENSG00000233723, ENSG00000233766, ENSG00000233797,
ENSG00000233827, ENSG00000233915, ENSG00000233937, ENSG00000233962, ENSG00000233966, ENSG00000234008, ENSG00000234016, ENSG00000234026, ENSG00000234043, ENSG00000234108, ENSG00000234233, ENSG00000234297, ENSG00000234336, ENSG00000234352, ENSG00000234355, ENSG00000234383, ENSG00000234402, ENSG00000234476, ENSG00000234494, ENSG00000234509, ENSG00000234515, ENSG00000234518, ENSG00000234522, ENSG00000234534, ENSG00000234535,
ENSG00000234556, ENSG00000234568, ENSG00000234575, ENSG00000234627, ENSG00000234629, ENSG00000234685, ENSG00000234688, ENSG00000234695, ENSG00000234709, ENSG00000234713, ENSG00000234775, ENSG00000234927, ENSG00000234928, ENSG00000235084, ENSG00000235095, ENSG00000235101, ENSG00000235105, ENSG00000235108, ENSG00000235120, ENSG00000235278, ENSG00000235290, ENSG00000235316, ENSG00000235415, ENSG00000235438, ENSG00000235489,
ENSG00000235500, ENSG00000235522, ENSG00000235546, ENSG00000235554, ENSG00000235581, ENSG00000235663, ENSG00000235720, ENSG00000235734, ENSG00000235746, ENSG00000235790, ENSG00000235944, ENSG00000235955, ENSG00000235968, ENSG00000235994, ENSG00000236017, ENSG00000236080, ENSG00000236107, ENSG00000236165, ENSG00000236200, ENSG00000236255, ENSG00000236269, ENSG00000236355, ENSG00000236380, ENSG00000236437, ENSG00000236440,
ENSG00000236567, ENSG00000236583, ENSG00000236617, ENSG00000236643, ENSG00000236658, ENSG00000236677, ENSG00000236698, ENSG00000236773, ENSG00000236816, ENSG00000236857, ENSG00000236869, ENSG00000236894, ENSG00000236939, ENSG00000236957, ENSG00000237008, ENSG00000237021, ENSG00000237057, ENSG00000237126, ENSG00000237130, ENSG00000237236, ENSG00000237249, ENSG00000237264, ENSG00000237276, ENSG00000237301, ENSG00000237426,
ENSG00000237517, ENSG00000237580, ENSG00000237601, ENSG00000237612, ENSG00000237637, ENSG00000237653, ENSG00000237661, ENSG00000237682, ENSG00000237716, ENSG00000237749, ENSG00000237782, ENSG00000237810, ENSG00000237854, ENSG00000237931, ENSG00000238041, ENSG00000238049, ENSG00000238132, ENSG00000238164, ENSG00000238165, ENSG00000238225, ENSG00000238275, ENSG00000238287, ENSG00000239392, ENSG00000239408, ENSG00000239432,
ENSG00000239443, ENSG00000239455, ENSG00000239523, ENSG00000239539, ENSG00000239569, ENSG00000239809, ENSG00000239941, ENSG00000239969, ENSG00000240002, ENSG00000240006, ENSG00000240050, ENSG00000240063, ENSG00000240338, ENSG00000240429, ENSG00000240477, ENSG00000240652, ENSG00000240761, ENSG00000240790, ENSG00000241095, ENSG00000241318, ENSG00000241353, ENSG00000241411, ENSG00000241532, ENSG00000241572, ENSG00000241661,
ENSG00000241889, ENSG00000241990, ENSG00000242001, ENSG00000242062, ENSG00000242073, ENSG00000242337, ENSG00000242411, ENSG00000242440, ENSG00000242687, ENSG00000242756, ENSG00000242797, ENSG00000242960, ENSG00000242992, ENSG00000243014, ENSG00000243024, ENSG00000243085, ENSG00000243304, ENSG00000243347, ENSG00000243491, ENSG00000243501, ENSG00000243696, ENSG00000243915, ENSG00000244036, ENSG00000244039, ENSG00000244153,
ENSG00000244239, ENSG00000244490, ENSG00000244513, ENSG00000244627, ENSG00000244932, ENSG00000245059, ENSG00000245156, ENSG00000245281, ENSG00000245526, ENSG00000245552, ENSG00000245662, ENSG00000245694, ENSG00000245750, ENSG00000245768, ENSG00000245904, ENSG00000246250, ENSG00000246263, ENSG00000246560, ENSG00000247199, ENSG00000247324, ENSG00000247735, ENSG00000247872, ENSG00000248015, ENSG00000248092, ENSG00000248215,
ENSG00000248336, ENSG00000248337, ENSG00000248491, ENSG00000248554, ENSG00000248587, ENSG00000248590, ENSG00000248621, ENSG00000248725, ENSG00000248795, ENSG00000248916, ENSG00000248955, ENSG00000249013, ENSG00000249014, ENSG00000249085, ENSG00000249129, ENSG00000249149, ENSG00000249212, ENSG00000249249, ENSG00000249312, ENSG00000249319, ENSG00000249410, ENSG00000249565, ENSG00000249572, ENSG00000249599, ENSG00000249738,
ENSG00000249740, ENSG00000249741, ENSG00000249779, ENSG00000249790, ENSG00000249819, ENSG00000249852, ENSG00000249898, ENSG00000249973, ENSG00000250030, ENSG00000250031, ENSG00000250039, ENSG00000250061, ENSG00000250159, ENSG00000250202, ENSG00000250243, ENSG00000250247, ENSG00000250299, ENSG00000250316, ENSG00000250329, ENSG00000250332, ENSG00000250339, ENSG00000250343, ENSG00000250344, ENSG00000250347, ENSG00000250377,
ENSG00000250385, ENSG00000250417, ENSG00000250432, ENSG00000250517, ENSG00000250519, ENSG00000250538, ENSG00000250600, ENSG00000250613, ENSG00000250654, ENSG00000250692, ENSG00000250727, ENSG00000250762, ENSG00000250825, ENSG00000250853, ENSG00000250900, ENSG00000250962, ENSG00000250979, ENSG00000251038, ENSG00000251101, ENSG00000251107, ENSG00000251108, ENSG00000251112, ENSG00000251131, ENSG00000251151, ENSG00000251161,
ENSG00000251203, ENSG00000251204, ENSG00000251209, ENSG00000251273, ENSG00000251322, ENSG00000251333, ENSG00000251405, ENSG00000251435, ENSG00000251440, ENSG00000251461, ENSG00000251467, ENSG00000251521, ENSG00000251569, ENSG00000251583, ENSG00000251593, ENSG00000251604, ENSG00000252139, ENSG00000252211, ENSG00000253079, ENSG00000253100, ENSG00000253120, ENSG00000253213, ENSG00000253218, ENSG00000253224, ENSG00000253288,
ENSG00000253299, ENSG00000253341, ENSG00000253379, ENSG00000253395, ENSG00000253483, ENSG00000253541, ENSG00000253549, ENSG00000253552, ENSG00000253553, ENSG00000253563, ENSG00000253569, ENSG00000253582, ENSG00000253603, ENSG00000253606, ENSG00000253633, ENSG00000253798, ENSG00000253799, ENSG00000253917, ENSG00000253919, ENSG00000253954, ENSG00000253981, ENSG00000254013, ENSG00000254027, ENSG00000254064, ENSG00000254067,
ENSG00000254105, ENSG00000254114, ENSG00000254124, ENSG00000254140, ENSG00000254151, ENSG00000254244, ENSG00000254265, ENSG00000254332, ENSG00000254367, ENSG00000254454, ENSG00000254481, ENSG00000254496, ENSG00000254502, ENSG00000254518, ENSG00000254547, ENSG00000254590, ENSG00000254678, ENSG00000254706, ENSG00000254727, ENSG00000254732, ENSG00000254733, ENSG00000254780, ENSG00000254791, ENSG00000254854, ENSG00000254871,
ENSG00000254887, ENSG00000254893, ENSG00000254966, ENSG00000255016, ENSG00000255050, ENSG00000255093, ENSG00000255193, ENSG00000255230, ENSG00000255234, ENSG00000255236, ENSG00000255257, ENSG00000255292, ENSG00000255318, ENSG00000255439, ENSG00000255507, ENSG00000255533, ENSG00000255551, ENSG00000255585, ENSG00000255606, ENSG00000255627, ENSG00000255663, ENSG00000255730, ENSG00000255734, ENSG00000255838, ENSG00000255864,
ENSG00000255872, ENSG00000255883, ENSG00000255900, ENSG00000255909, ENSG00000255921, ENSG00000255949, ENSG00000256007, ENSG00000256028, ENSG00000256073, ENSG00000256167, ENSG00000256248, ENSG00000256343, ENSG00000256377, ENSG00000256407, ENSG00000256450, ENSG00000256540, ENSG00000256566, ENSG00000256591, ENSG00000256615, ENSG00000256633, ENSG00000256704, ENSG00000256717, ENSG00000256720, ENSG00000256742, ENSG00000256779,
ENSG00000256913, ENSG00000256950, ENSG00000256951, ENSG00000256982, ENSG00000257052, ENSG00000257135, ENSG00000257155, ENSG00000257199, ENSG00000257303, ENSG00000257319, ENSG00000257327, ENSG00000257360, ENSG00000257433, ENSG00000257564, ENSG00000257576, ENSG00000257599, ENSG00000257674, ENSG00000257718, ENSG00000257767, ENSG00000257800, ENSG00000257823, ENSG00000257878, ENSG00000257883, ENSG00000258036, ENSG00000258048,
ENSG00000258072, ENSG00000258090, ENSG00000258128, ENSG00000258256, ENSG00000258290, ENSG00000258300, ENSG00000258376, ENSG00000258411, ENSG00000258425, ENSG00000258463, ENSG00000258465, ENSG00000258469, ENSG00000258539, ENSG00000258633, ENSG00000258636, ENSG00000258666, ENSG00000258677, ENSG00000258679, ENSG00000258691, ENSG00000258734, ENSG00000258754, ENSG00000258759, ENSG00000258785, ENSG00000258802, ENSG00000258805,
ENSG00000258924, ENSG00000258959, ENSG00000258967, ENSG00000258982, ENSG00000259010, ENSG00000259059, ENSG00000259098, ENSG00000259161, ENSG00000259171, ENSG00000259215, ENSG00000259217, ENSG00000259246, ENSG00000259251, ENSG00000259275, ENSG00000259285, ENSG00000259338, ENSG00000259341, ENSG00000259346, ENSG00000259347, ENSG00000259349, ENSG00000259353, ENSG00000259358, ENSG00000259374, ENSG00000259404, ENSG00000259413,
ENSG00000259433, ENSG00000259434, ENSG00000259461, ENSG00000259531, ENSG00000259577, ENSG00000259581, ENSG00000259585, ENSG00000259592, ENSG00000259603, ENSG00000259609, ENSG00000259657, ENSG00000259707, ENSG00000259717, ENSG00000259725, ENSG00000259755, ENSG00000259788, ENSG00000259843, ENSG00000259848, ENSG00000259867, ENSG00000259917, ENSG00000259923, ENSG00000259929, ENSG00000259990, ENSG00000259996, ENSG00000260000,
ENSG00000260007, ENSG00000260018, ENSG00000260036, ENSG00000260057, ENSG00000260082, ENSG00000260093, ENSG00000260101, ENSG00000260148, ENSG00000260165, ENSG00000260174, ENSG00000260213, ENSG00000260219, ENSG00000260282, ENSG00000260338, ENSG00000260340, ENSG00000260347, ENSG00000260350, ENSG00000260441, ENSG00000260475, ENSG00000260519, ENSG00000260521, ENSG00000260526, ENSG00000260549, ENSG00000260565, ENSG00000260641,
ENSG00000260657, ENSG00000260658, ENSG00000260714, ENSG00000260729, ENSG00000260742, ENSG00000260870, ENSG00000260882, ENSG00000260944, ENSG00000261002, ENSG00000261067, ENSG00000261130, ENSG00000261147, ENSG00000261202, ENSG00000261220, ENSG00000261227, ENSG00000261233, ENSG00000261242, ENSG00000261299, ENSG00000261333, ENSG00000261395, ENSG00000261423, ENSG00000261431, ENSG00000261439, ENSG00000261485, ENSG00000261553,
ENSG00000261559, ENSG00000261575, ENSG00000261647, ENSG00000261804, ENSG00000261886, ENSG00000262099, ENSG00000262402, ENSG00000262633, ENSG00000262670, ENSG00000262879, ENSG00000263020, ENSG00000263063, ENSG00000263082, ENSG00000263096, ENSG00000263125, ENSG00000263212, ENSG00000263219, ENSG00000263293, ENSG00000263366, ENSG00000263551, ENSG00000263627, ENSG00000263809, ENSG00000263884, ENSG00000264148, ENSG00000264187,
ENSG00000264431, ENSG00000264435, ENSG00000264443, ENSG00000264538, ENSG00000264545, ENSG00000264570, ENSG00000264589, ENSG00000264845, ENSG00000264920, ENSG00000264970, ENSG00000265028, ENSG00000265031, ENSG00000265099, ENSG00000265136, ENSG00000265179, ENSG00000265257, ENSG00000265342, ENSG00000265574, ENSG00000265690, ENSG00000266013, ENSG00000266050, ENSG00000266149, ENSG00000266202, ENSG00000266296, ENSG00000266441,
ENSG00000266648, ENSG00000266707, ENSG00000266824, ENSG00000266865, ENSG00000266950, ENSG00000266969, ENSG00000266994, ENSG00000267036, ENSG00000267048, ENSG00000267063, ENSG00000267121, ENSG00000267142, ENSG00000267147, ENSG00000267153, ENSG00000267157, ENSG00000267166, ENSG00000267173, ENSG00000267188, ENSG00000267239, ENSG00000267245, ENSG00000267261, ENSG00000267282, ENSG00000267287, ENSG00000267312, ENSG00000267314,
ENSG00000267322, ENSG00000267334, ENSG00000267336, ENSG00000267348, ENSG00000267352, ENSG00000267383, ENSG00000267384, ENSG00000267416, ENSG00000267426, ENSG00000267475, ENSG00000267477, ENSG00000267532, ENSG00000267552, ENSG00000267592, ENSG00000267640, ENSG00000267642, ENSG00000267648, ENSG00000267676, ENSG00000267681, ENSG00000267699, ENSG00000267740, ENSG00000267748, ENSG00000267767, ENSG00000267779, ENSG00000267827,
ENSG00000267905, ENSG00000268061, ENSG00000268140, ENSG00000268173, ENSG00000268187, ENSG00000268230, ENSG00000268266, ENSG00000268364, ENSG00000268434, ENSG00000268575, ENSG00000268614, ENSG00000268723, ENSG00000268729, ENSG00000268750, ENSG00000268751, ENSG00000268790, ENSG00000268992, ENSG00000269019, ENSG00000269037, ENSG00000269095, ENSG00000269118, ENSG00000269148, ENSG00000269151, ENSG00000269179, ENSG00000269304,
ENSG00000269383, ENSG00000269388, ENSG00000269458, ENSG00000269469, ENSG00000269471, ENSG00000269495, ENSG00000269590, ENSG00000269646, ENSG00000269737, ENSG00000269800, ENSG00000269896, ENSG00000270024, ENSG00000270257, ENSG00000270330, ENSG00000270344, ENSG00000270419, ENSG00000270427, ENSG00000270434, ENSG00000270475, ENSG00000270494, ENSG00000270532, ENSG00000270593, ENSG00000270604, ENSG00000270614, ENSG00000270666,
ENSG00000270681, ENSG00000270706, ENSG00000270745, ENSG00000270761, ENSG00000270775, ENSG00000270780, ENSG00000270781, ENSG00000270788, ENSG00000270799, ENSG00000270839, ENSG00000270876, ENSG00000270889, ENSG00000270929, ENSG00000270957, ENSG00000270982, ENSG00000270987, ENSG00000270993, ENSG00000271022, ENSG00000271040, ENSG00000271047, ENSG00000271099, ENSG00000271163, ENSG00000271173, ENSG00000271180, ENSG00000271200,
ENSG00000271335, ENSG00000271340, ENSG00000271370, ENSG00000271380, ENSG00000271397, ENSG00000271581, ENSG00000271707, ENSG00000271711, ENSG00000271727, ENSG00000271741, ENSG00000271784, ENSG00000271853, ENSG00000271938, ENSG00000272057, ENSG00000272135, ENSG00000272139, ENSG00000272146, ENSG00000272154, ENSG00000272172, ENSG00000272195, ENSG00000272297, ENSG00000272384, ENSG00000272410, ENSG00000272502, ENSG00000272524,
ENSG00000272525, ENSG00000272639, ENSG00000272657, ENSG00000272692, ENSG00000272694, ENSG00000272721, ENSG00000272734, ENSG00000272772, ENSG00000272801, ENSG00000272822, ENSG00000272869, ENSG00000272894, ENSG00000272916, ENSG00000272931, ENSG00000272967, ENSG00000272969, ENSG00000272994, ENSG00000273004, ENSG00000273025, ENSG00000273066, ENSG00000273106, ENSG00000273129, ENSG00000273154, ENSG00000273167, ENSG00000273171,
ENSG00000273189, ENSG00000273217, ENSG00000273249, ENSG00000273269, ENSG00000273291, ENSG00000273345, ENSG00000273432, ENSG00000273433, ENSG00000273485, ENSG00000273628, ENSG00000273674, ENSG00000273720, ENSG00000273784, ENSG00000273908, ENSG00000273961, ENSG00000274167, ENSG00000274259, ENSG00000274396, ENSG00000274397, ENSG00000274468, ENSG00000274481, ENSG00000274547, ENSG00000274605, ENSG00000274775, ENSG00000274798,
ENSG00000274832, ENSG00000274864, ENSG00000274884, ENSG00000274915, ENSG00000274934, ENSG00000275130, ENSG00000275131, ENSG00000275157, ENSG00000275381, ENSG00000275468, ENSG00000275559, ENSG00000275585, ENSG00000275589, ENSG00000275630, ENSG00000275646, ENSG00000275674, ENSG00000275756, ENSG00000275929, ENSG00000275942, ENSG00000275944, ENSG00000275948, ENSG00000276048, ENSG00000276089, ENSG00000276116, ENSG00000276210,
ENSG00000276431, ENSG00000276494, ENSG00000276496, ENSG00000276675, ENSG00000276771, ENSG00000276868, ENSG00000277108, ENSG00000277119, ENSG00000277227, ENSG00000277269, ENSG00000277288, ENSG00000277460, ENSG00000277502, ENSG00000277524, ENSG00000277542, ENSG00000277553, ENSG00000277598, ENSG00000277599, ENSG00000277694, ENSG00000277830, ENSG00000277867, ENSG00000277878, ENSG00000277941, ENSG00000278013, ENSG00000278020,
ENSG00000278050, ENSG00000278144, ENSG00000278200, ENSG00000278333, ENSG00000278334, ENSG00000278484, ENSG00000278499, ENSG00000278969, ENSG00000278999, ENSG00000279014, ENSG00000279021, ENSG00000279075, ENSG00000279143, ENSG00000279172, ENSG00000279174, ENSG00000279212, ENSG00000279220, ENSG00000279222, ENSG00000279237, ENSG00000279259, ENSG00000279273, ENSG00000279326, ENSG00000279329, ENSG00000279347, ENSG00000279381,
ENSG00000279382, ENSG00000279444, ENSG00000279446, ENSG00000279504, ENSG00000279539, ENSG00000279584, ENSG00000279609, ENSG00000279611, ENSG00000279619, ENSG00000279673, ENSG00000279691, ENSG00000279700, ENSG00000279703, ENSG00000279716, ENSG00000279742, ENSG00000279748, ENSG00000279753, ENSG00000279758, ENSG00000279771, ENSG00000279785, ENSG00000279791, ENSG00000279879, ENSG00000279886, ENSG00000279900, ENSG00000279901,
ENSG00000279905, ENSG00000280062, ENSG00000280089, ENSG00000280122, ENSG00000280129, ENSG00000280143, ENSG00000280168, ENSG00000280186, ENSG00000280187, ENSG00000280196, ENSG00000280225, ENSG00000280231, ENSG00000280233, ENSG00000280239, ENSG00000280254, ENSG00000280260, ENSG00000280262, ENSG00000280303, ENSG00000280311, ENSG00000280394, ENSG00000280414, ENSG00000280417, ENSG00000280419, ENSG00000280426, ENSG00000280575,
ENSG00000280603, ENSG00000280717, ENSG00000281311, ENSG00000281501, ENSG00000281548, ENSG00000281937, ENSG00000282199, ENSG00000282502, ENSG00000282527, ENSG00000282728, ENSG00000282827, ENSG00000282840, ENSG00000282870, ENSG00000282968, ENSG00000282995, ENSG00000282996, ENSG00000283010, ENSG00000283065, ENSG00000283117, ENSG00000283123, ENSG00000283143, ENSG00000283182, ENSG00000283229, ENSG00000283332, ENSG00000283396,
ENSG00000283511, ENSG00000283529, ENSG00000283549, ENSG00000283580, ENSG00000283619, ENTPD3, ENTPD4, ENTPD6, ENTPD7, ENTR1, ENTREP2, ENY2, EOGT, EOLA1, EOLA1-DT, EP400, EP400P1, EPB41L3, EPB41L4B, EPB41L5, EPC1, EPCIP-AS1, EPDR1, EPHA1, EPHA10,
EPHA3, EPHA5, EPHA5-AS1, EPHA7, EPHB1, EPHB2, EPHB4, EPHB6, EPHX1, EPHX2, EPHX3, EPHX4, EPM2AIP1, EPN1, EPN2, EPN3, EPO, EPOR, EPS15L1, EPS8L1, EPS8L2, EPSTI1, ERBB2, ERC2, ERCC1,
ERCC6, ERCC6L2, ERCC6L2-AS1, EREG, ERFE, ERG, ERGIC3, ERI1, ERI2, ERI3, ERICH1, ERICH6B, ERLIN1, ERMAP, ERN1, ERN2, ERO1B, ERP44, ERVMER34-1, ESAM, ESAM-AS1, ESCO2, ESF1, ESPN, ESPNL,
ESR1, ESR2, ESRRB, ESRRG, ESS2, ESYT1, ESYT2, ETFA, ETFB, ETFDH, ETHE1, ETNK1, ETNK1-DT, ETNK2, ETNPPL, ETS1, ETS2, ETV2, ETV3, ETV5, ETV6, EVA1A, EVC, EVC2, EVI5L,
EVL, EVX1, EVX1-AS, EWSAT1, EWSR1, EXD1, EXO5, EXOC1, EXOC3L2, EXOC3L4, EXOC5, EXOC5P1, EXOC7, EXOSC10, EXOSC3, EXOSC4, EXOSC5, EXOSC6, EXOSC7, EXOSC8, EXT1, EXTL1, EXTL2, EXTL3, EXTL3-AS1,
EYA1, EYA2, EYA4, EZH1, F11-AS1, F2RL1, FAABTP, FABP3, FABP5, FABP5P3, FADD, FADS1, FADS2, FADS3, FAF1, FAF2, FAHD2A, FAHD2B, FAIM, FAIM2, FAM107A, FAM110A, FAM111A, FAM111A-DT, FAM111B,
FAM117A, FAM120AOS, FAM124A, FAM131A, FAM133EP, FAM135A-AS1, FAM13C, FAM149A, FAM149B1P1, FAM151B, FAM151B-DT, FAM161A, FAM162A, FAM167A-AS1, FAM168A, FAM169BP, FAM171B, FAM174A-DT, FAM174B, FAM181A, FAM181A-AS1, FAM184B, FAM186B, FAM193B, FAM204A,
FAM20A, FAM218A, FAM219B, FAM21EP, FAM220A, FAM221B, FAM222A, FAM222B, FAM227A, FAM227B, FAM229B, FAM237A, FAM240C, FAM24B, FAM3B, FAM43A, FAM47E, FAM47E-STBD1, FAM50A, FAM53A, FAM76AP1, FAM76B, FAM78B, FAM81A, FAM86B3P

Factor: LARP7 (La ribonucleoprotein 7, transcriptional regulator)
